Organism: Homo sapiens
Source: miEAA, NPInter mature

microRNAs (2):
hsa-miR-493-5p, hsa-miR-6884-5p

microRNA set: NONHSAG049229
